microRNA set: PINK1-AS
Species: Homo sapiens
Database: miEAA, NPInter mature

microRNAs (8):
hsa-miR-185-3p hsa-miR-665 hsa-miR-4644 hsa-miR-223-3p hsa-miR-152-3p hsa-miR-302d-3p hsa-miR-4306 hsa-miR-106a-3p
